Gene set: EGFL6
Species: Homo sapiens
Database: Enrichr library BioPlex 2017
Set type: proteins that physically interact with the named protein or belong to its complex
Resource: http://bioplex.hms.harvard.edu/

Genes (13):
LRP2 ZZEF1 FAM8A1 HDGF HECTD3 IDE SORL1 LDLR CCDC85C SYVN1 LRP1B ALG13 HSPA5
